# MSX2 (msh homeobox 2)

Organism: Homo sapiens
Source: ChEA3 tissue library, liver
Content: genes co-expressed with the factor in samples of this tissue

Co-expressed genes (300):
PLD3, TMED3, BAMBI, SERTAD3, HDAC2, PPP2R1A, CPZ, MCRIP2P1, LGALS3, NPY, P4HA2, PLAGL1, PAPSS1, CILP2, RSPO2, MAGED2, PJA1, RCN2, SEC13, CIB2, ITM2C, P3H4, HMGN1, FABP5, STRA6,
MFAP2, TUSC3, RAB1A, ROR2, LRRC1, BTG3, PFKM, TNNT1, AP1M2, LUM, TMEM216, FBLN1, TCTN3, MDFI, PROK1, TYRP1, ANXA2P2, S100A10, NIPSNAP2, KLF5, PKP3, CASTOR1, CDK7, HAND1, BZW2,
TSEN34, SLC39A2, MBOAT7, SDCBP, B4GALT4, LLGL1, GSTP1, RPL18A, ATP1B3, PRKCG, MORF4L2, GPX8, GRSF1, NKAIN4, NSUN7, GRHL3, PGAM1, IGFL2, S100A5, GALNT12, PSPH, DDOST, KRTDAP, CTSV, GLB1,
ALDOA, PTK7, YWHAQ, TRIP10, EPHB3, CDKN1C, LINC02572, RAB25, TMEM190, MARCKSL1, NUDT11, IGDCC4, CRABP2, SPRR2F, VANGL2, PIGS, KDM5B, CDK16, RARS1, PRSS8, BMP7, ARF4, PRICKLE3, EPCAM, ZC2HC1A,
ANXA2, SLC25A24, RP11-834C11.12, CDC42EP5, CIB4, CAPG, ADAMTSL5, ZNF880, CCDC183, SEMA6D, UGT8, DSG2, SLN, CGB7, RAB34, PRSS16, LDHB, DVL2, C8orf58, KDELR3, CRYBG2, CLDN4, S100A11, MEAK7, CCNJL,
DVL3, CYB5R2, DLK1, KRT19, FABP5P7, YIPF5, ANKMY2, TRAM1L1, PCDHB2, KCNK12, PFDN1, CCDC184, UBC, PKIB, SRSF9, ZNF702P, CDS1, DSC2, PRRC1, OSTC, CLIC1, SPINT2, KCNQ2, ANXA1, ZNF581,
WFDC10B, MPZL1, THOC3, ANXA3, MAGEL2, TRIM16, STX3, DLX3, BSG, PRAC2, ZNF816-ZNF321P, RARS2, OSTN, ST6GALNAC5, ZNF677, AACS, RP4-799G3.1, SLC35F2, NAALAD2, CDH3, OVOL1, RARG, NNAT, KDELR1, TNFSF9,
SLC16A5, TMEM39A, MTCH1, LRRC42, TMEM165, ZNF468, ABHD17C, TENT5B, EPN3, VPS35, CRISPLD1, GPM6B, NCBP2, PRR15, ATRAID, RP11-411B10.8, GCNT1, STXBP6, CIMAP3, MATN2, TENM3, MANBA, NT5DC2, LRATD1, SAE1,
ARMCX1, FAM218A, FKBP7, ZDHHC3, RPS15AP32, ANKS6, GABRB1, RPS19, PIMREG, DOK4, GALNT13, GAPDH, TMEM98, PIERCE1, MB21D2, GPR20, SP6, SACK1B, PRAF2, RP11-69I13.1, CDX2, ATP6V1G1, SPRR2E, ZNF738, PAFAH1B3,
COLEC12, ARHGAP8, TYRO3, MAGEF1, FUT8, VDAC2, RPS9P1, GPR78, CALML5, CD63, KDELR2, SINHCAF, ZNF488, RP11-318K12.3, BTBD17, HDDC2, CERS5, KCNN4, RP11-119H12.5, DBN1, IGSF3, CA11, NLRP2, ZNF391, DIRC1,
COG6, ID4, RNASEH1P1, RAB3D, PCDHA3, SLC1A5, ZDHHC7, ABHD12, FABP5P1, LDAF1, RIN1, GAL3ST3, SERPINE2, IL17RD, FHIP1A, POTEF, ANKRD36P1, ENOPH1, ING2, FGD1, TBL2, ALOXE3, P3H2, NICOL1, ISL1,
TPI1, SLC75A1, TRIM32, PDCD6, MCU, CTB-60B18.23, PORCN, NEFL, RP11-812D23.1, PREP, GALNT7, DUSP12, SNAI2, EIF3I, FUT9, FKBP14, SDF2, MAD2L1, HPSE2, LRRC41, GATA5, NOA1, EIF4A3, OVOL2, NAT14
